congenital disorder of glycosylation type I(DOID:0050570)
Caenorhabditis elegans, WormEnrichr library Human Diseases from WormBase 2018

Set type: genes linked to a human disease

Genes (19):
- algn-1 (Chitobiosyldiphosphodolichol beta-mannosyltransferase)
- algn-11 (GDP-Man:Man(3)GlcNAc(2)-PP-Dol alpha-1,2-mannosyltransferase)
- algn-12 (Dol-P-Man:Man(7)GlcNAc(2)-PP-Dol alpha-1,6-mannosyltransferase)
- algn-2 (Alpha-1,3/1,6-mannosyltransferase ALG2)
- algn-3 (dolichyl-P-Man:Man5GlcNAc2-PP-dolichol alpha-1,3-mannosyltransferase)
- algn-6 (putative dolichyl pyrophosphate Man9GlcNAc2 alpha-1,3-glucosyltransferase)
- algn-7 (UDP-N-acetylglucosamine--dolichyl-phosphate N-acetylglucosaminephosphotransferase)
- algn-8 (Dolichyl pyrophosphate Glc1Man9GlcNAc2 alpha-1,3-glucosyltransferase)
- algn-9 (Alpha-1,2-mannosyltransferase algn-9)
- C05C8.7 (mannose-6-phosphate isomerase)
- dolk-1 (dolichol kinase)
- dpm-1 (Dolichol-phosphate mannosyltransferase subunit 1)
- F52B11.2 (putative phosphomannomutase)
- mpdu-1 (Mannose-P-dolichol utilization defect 1 protein homolog)
- ostb-1 (Dolichyl-diphosphooligosaccharide--protein glycosyltransferase 48 kDa subunit)
- rfth-1 (Man(5)GlcNAc(2)-PP-dolichol translocation protein RFT1)
- srdf-3 (Polyprenal reductase)
- stt-3 (Dolichyl-diphosphooligosaccharide--protein glycosyltransferase subunit stt-3)
- ZK632.4 (putative mannose-6-phosphate isomerase)
